Organism: Mus musculus (genes given as human orthologs)
Source: Harmonizome dataset Allen Brain Atlas Adult Mouse Brain Tissue Gene Expression Profiles
Set type: tissue
Association: gene-tissue associations by differential expression of gene across tissues
Measurement: gene expression by in situ hybridization

High expression (984):
SEC13, CDC25A, C19orf25, TGFBRAP1, MYH4, PGLS, NAALAD2, CPLANE2, SAMD4A, RENBP, CGRRF1, HCCS, COPS9, JMY, RNF216, CFAP96, DHX38, RRP36, TLR7, CRACR2B, ANKH, ARPC5L, ECSCR, CFAP53, PPP2R5E,
HMGXB4, PCDHGB5, PIGH, DNAJC18, BRCC3, EFCAB6, BEST2, GEN1, PI4K2A, ADAMTSL3, TSC22D2, TFPI2, GJB5, CSTPP1, KCNQ4, TFDP2, RUVBL1, BRICD5, CXCR6, UGT2A3, NDUFS6, ANKRD13C, ZZZ3, CBX4, UFM1,
ARFGEF2, LMNTD2, MISP, PLCD4, XPO4, GPAA1, B4GALT2, S100A3, KMT2B, PTHLH, TMEM132C, HDX, HBP1, APEX1, SDR9C7, DENND6A, ZNF212, CBLC, TAF6L, GLP2R, LRIG2, TNFRSF13B, MGAT3, LIN28A, ACTBL2,
MMS22L, PRPS2, FAHD1, F10, SPICE1, RAB10, MYDGF, EMID1, IVD, MRPS12, MRPL27, ULK1, TRIM33, FAF1, RILP, MTF2, NDUFB3, SIGLEC1, AP1M1, TMEM50B, ASB13, TTLL1, COLEC10, LRP2BP, ZBTB22,
PTCD3, MTA3, NACC2, NECTIN4, NEK4, CSAD, EVI2A, COX11, SPR, OSBPL6, KAZALD1, TSLIG3C, ELMOD3, LZTS2, FRAT2, HAPSTR1, HAPLN1, FCER1A, TSEN15, PKD2L1, TRABD, TPRA1, RUNDC1, POC5, LMOD2,
ZNF654, LAMTOR4, THBS2, TEAD2, EML4, BPIFC, CIMAP1A, SLC9A1, RANBP3, FN1, MAFB, PIGZ, ACBD6, EIF1AY, CST9L, FBLN7, SHARPIN, TANGO2, HIP1, SPRTN, HIGD1B, WDR72, ZYG11A, ERI2, CTSB,
ZC3H12C, SURF2, BLVRA, ADSS1, CYB5B, PCID2, SIRT4, SUN5, SCRT1, GMDS, FOXD4, TRAPPC3, FLYWCH1, LYSMD2, BFAR, S100G, TMCC3, CLEC4A, ZCWPW2, TICRR, PLS1, CCDC77, SLA2, GEMIN7, GLRX,
GALK2, DDA1, FRMD5, SSC4D, GLUD1, CPM, OSCP1, SKA2, RPS6KB1, ZMAT1, HABP4, TEFM, MRPL16, TBCB, TMEM242, RHOBTB1, CTNNAL1, MUCL3, TMEM71, IFT52, HNRNPH2, CRISP2, IRF1, RIBC2, PLGRKT,
SVIP, CCR1, SLC45A4, CDKN2AIP, RAB38, FAP, UVRAG, MRPL45, RNF157, PDE6D, P2RY2, ESYT1, TOM1L2, RAB3A, RHBDD3, PRR5L, PTTG1IP, PAX8, ADGRG2, PRPF6, AP5Z1, TMEM216, OMA1, TRIM68, BCL2A1,
DAD1, GPR84, CARD9, HAPLN4, EP400, MTHFD1L, DPP4, TSPO2, BAZ2A, POLR1E, TLX1, SELENOT, TNS4, SPTA1, ACSL6, EGFL8, INTS2, VSNL1, CENPU, ERICH6B, PTTG1, RNASE11, REEP4, NUP42, PGAP6,
FASTKD1, GTF2B, ATXN2, EXO5, SLC38A9, THOC1, TNK2, RNASE6, DOK7, ZBTB11, ANKIB1, C2CD3, TMEM238, PLD1, TRIM71, C6orf47, IQCF5, MSANTD1, COMMD5, STAP1, MTREX, SDHA, GDPGP1, PGLYRP2, SPIRE2,
GPN1, USP42, EAF1, ECI2, SRPRA, NHLRC3, PRMT9, RBM18, ZZEF1, ZMAT2, DNAJC8, ST3GAL6, TRIM37, NOM1, STOML2, SSRP1, XAF1, CCDC146, LRIG3, GGACT, PROCR, LRP3, TAL2, PHOX2B, CWF19L2,
UBE4B, LITAF, PRCP, RSPO4, EIF3A, GNPAT, DPF2, COQ10A, HNRNPM, ANKRD26, SPATA6, POLD3, CTR9, ARIH2, PIP4K2A, NFASC, RFTN2, FBXO40, SNPH, IFT88, ZCCHC7, PGS1, ARMC6, WNT11, S1PR2,
SCP2, MIEN1, ARL5A, GPR18, GGH, RNASEH2A, PFN2, MECOM, APOC2, CCDC85B, TRMT10B, MAP1A, ACTB, SYNCRIP, FKBP7, ZNF48, DNMBP, CCSER2, SEPTIN14, ASXL2, NR1I3, DNLZ, SLC35A3, RBM12, SLC16A11,
INTS1, EYA4, PTCD2, MAB21L1, RALGAPA1, KANK4, MED4, TIMM50, PARVA, BACE1, CDK1, LHX4, LTV1, CYP4F8, CNFN, SPAG1, FOXD3, PLK4, FBXO16, AOC2, GPANK1, SENP1, AMDHD2, BCL2L15, RNF208,
RTP4, ORAI3, TIMM8B, GPR137, PELI3, GAS2, NRM, ZSWIM8, BCO1, CYB5R2, ORC5, NOTO, FGF12, BRF2, LOC100652824, ZNF454, ZFTA, KCNAB3, MUM1, CEACAM1, ENTPD7, ACAP3, TOP1MT, UBE2F, TNFRSF21,
LMTK1, FAM174C, TRNAU1AP, ASPNAT, CTIF, PYCR3, MMACHC, BARX1, PSTPIP2, COQ6, GALNT11, VPS16, AMOTL2, BSND, CSNK2B, KCNK15, SLCO4A1, MAPK6, PRRT3, ERCC6L2, KCNJ13, SLC12A2, ADPRHL1, ZFYVE1, SSTR3,
NHERF2, GRAMD1B, NDRG1, MBP, PRELID3A, IHH, BTRC, TOGARAM1, C1orf216, MEGF11, KIF13B, OR7C1, CBX3, FHIP2A, TRPM2, NEIL2, BACC1, IREB2, G6PC2, TIPIN, IDUA, LRRC8E, CIP2A, GMNN, CSRNP1,
GPX4, POLR2J, FBXW5, GARIN2, HNRNPA2B1, FERMT3, MRPL20, FNTB, SYT3, ANKRD11, COPS7B, CLTA, TOMM34, BCL7B, MPPE1, CMC1, ST8SIA1, NIT1, FNTA, OTOP2, SIRT2, TRAF3IP3, SPIRE1, TULP1, IRAG2,
RARS2, C2orf76, SNRNP48, FIRRM, FAM199X, EVI2B, SARM1, FAM120A, SPRYD7, REEP3, SDF2, ANTXR1, TSPYL4, SAE1, PC, BAZ1B, ZNF24, NR6A1, CDC42BPG, BNIP3, GPR68, TOR1B, THG1L, OTUD4, SLC25A12,
ST8SIA6, OSGIN1, SLC44A1, TMEM255B, DMAP1, GFI1, SCN4B, NFS1, TENT5D, UBE2I, SKP1, UBXN2A, DDIT4, PHGDH, AKAP6, ATP1A4, GSC, LGI2, PRDX1, EIF6, RASSF8, PIK3R6, TIFAB, GJB1, CFAP263,
LDLRAP1, CDK2, USP36, MOGAT1, PSMG1, BAX, CHD6, CRYBB1, CEP290, ATOH8, SNRNP25, FOXR2, SPATA20, TMEM245, ARMH4, TEKT5, CPA6, KCNQ2, PAQR9, NOP53, ANKRD16, BLNK, TAF3, TLCD3B, GUCY2F,
COPA, RABGEF1, PKN3, FCHSD2, DLAT, YWHAQ, GSR, PLPP4, ZMYM1, NUDT4, CLGN, TMEM101, GJC3, MYCL, TMC2, GLUL, CSNK1D, REX1BD, NCOA7, SCYL1, GPT, HAUS3, MYH11, H2AZ1, VAMP7,
SFRP1, COX16, JHY, NUDT11, LEPROTL1, RABL2A, PEX5L, CITED1, KCNA1, PAQR4, EIF1AD, C1orf35, MYBBP1A, SMIM8, MID1IP1, ENKD1, FCAMR, PRUNE2, PRDM14, SARNP, F9, PSTK, NUP85, ANKK1, SMYD4,
LRFN4, ZNF438, TMEM26, SNX27, BPGM, PFDN1, TKFC, CABP2, PAN2, SLC2A9, CPB1, INA, FBXL15, DHX57, TBC1D31, DUSP12, TFAP2A, KHK, TSEN2, TRIM2, MS4A6A, SLAIN1, SEC11C, ADI1, PLEKHH1,
ASAH2, EGLN3, HMOX2, DCAF10, ZNF292, CGNL1, GNPTAB, KRT26, SLC25A33, ACADSB, TUT1, NDUFV1, VPS37C, HES6, DDX42, FSTL1, CCDC120, ZFP42, IQSEC3, KIF12, FTSJ1, ITGB1BP2, MYO1G, RPL4, TCAP,
TMPRSS6, NUAK1, PTPMT1, HSH2D, NOTCH3, P2RX6, PRIM1, GPR61, ABHD16A, MFSD2B, LAPTM5, PLP1, GUCA1B, SRGAP1, GPHN, MTRES1, P2RY1, GAS1, CMTM5, C2CD2, FLYWCH2, LRRC59, MRPL37, SNORC, TOP1,
MARVELD3, FKBP14, MCEE, GNPDA1, TMEM151B, ADCY7, NOL8, ZNF354C, CITED2, TMEM234, TRAF2, CAVIN3, TFPT, KDM8, CARD11, FAM241B, CLIC6, TMEM143, CARD19, MSTN, TCAIM, TIRAP, UBE2V1, VNN1, TSPAN9,
ZBBX, EIF4EBP3, AGPAT5, EIF2B4, ABCF2, PPARG, CNTNAP1, SART3, NDUFA12, MTAP, POLG2, ARHGAP22, MRTO4, RBAK, NCAPH2, TUBA1B, FBXO2, INPP5B, BCL9L, SLC38A2, PCDHB15, KIAA1614, CTSE, SLC22A8, SLC45A3,
KCNIP1, RASSF7, SEPTIN10, ARHGAP17, ACO2, FLI1, LIFR, IGFBP7, GPR39, ALDH18A1, CD302, H2AJ, ARR3, ATP6V1B1, CPSF3, LYPD6B, PEDS1, LOC101928761, RALGAPA2, ATAD2B, ATP6V0A1, FBXL4, ACP7, NAP1L2, EIF2B3,
PPP1R14A, HERC2, BCL2L2, DCTD, RAP1GDS1, SDHAF2, GPR119, RNASEL, ZDHHC3, ISYNA1, TSGA10IP, ITGA9, NHP2, NUP54, NLRP10, DBP, KLC4, GBGT1, RNF20, SLC9A8, DYNC1I1, PTGFR, BNC2, HGSNAT, EEFSEC,
EZH1, ZNF217, KIAA0930, PNPT1, EDF1, B3GAT1, NKIRAS2, SNAP25, ZFAND1, B3GNT4, PAFAH2, HOXD9, TSPAN17, KCNV1, FGR, CLPTM1, USP25, TAS2R4, SCN1A, ANAPC4, GOLPH3, GSTM4, IFT70B, GNAZ, SLC9A7,
KIAA0513, ARSI, INKA1, TEN1, R3HDML, ZC3HC1, ATMIN, XAB2, SMC5, SCAMP1, TCHP, CAMKMT, MIDEAS, CLIC5, MECR, ROGDI, DDX56, RFK, LMAN2, DHCR7, RBM46, PHOSPHO1, ALDH9A1, BEND7, PGBD1,
PAPSS1, PKLR, LILRA5, ATP5MG, STAC2, RBM19, ZNG1A, PACSIN3, SHOX2, PHPT1, GHITM, UPK1A, DRAXIN, TMC8, PSCA, MARCHF2, CRYBA2, FBXL17, ZNF597, MAPKAPK5, SLAIN2, LSG1, PPP2R1A, GATM, TEX30,
PCDHB11, DND1, ABLIM2, CAPN2, SLC25A20, NCAPD2, ODAD3, TGFBR2, ILRUN, MYADML2, APOBEC3B, MRPL47, TCIM, GOLT1B, SMIM3, FARSA, HLCS, DPPA4, CAMTA1, LCN8, IRX3, HSPA4L, PSAT1, CDHR3, NUTF2,
POU3F2, SERINC5, CYP1A2, MNS1, DAAM2, TMEM202, EDARADD, DPYSL4, KCNJ10, ANGPT2, ARMH1, UBAP1, ACSS2, AHCYL1, DHRS7, PRMT3, CHCHD7, DIP2B, LINGO4, SLC16A4, CLIP4, PLEKHG6, SSTR5, RUNX3, ERMARD,
TM4SF4, ANTXR2, RPL24, TTC21B, MAPK13, IFNGR2, M6PR, MMRN2, ATP12A, STAT3, SF3B4, HAS3, SUPT4H1, PCNA, NR1D1, RAB3IL1, ABHD8, MYORG, MIA2, CCDC137, SLC22A6, CFAP36, PLLP, NEK2, TSPAN32,
LOC81691, PACSIN2, KIF5B, CCDC102A, UNC119B, SCRN2, TMEM248, MMP8, SLC22A14, ZNF296, NSUN5, C5AR1, SYDE1, ZNF688, TMEM213, POM121L2, NUP214, KASH5, THEM6, CBX8, EFCAB14, ARL1, STON2, CALHM4, MAPK8,
VARS2, GP1BA, RCBTB1, GNRHR, ABCG1, NIFK, CCL20, SYPL2, GTF2F2, ZNF502, SOWAHB, MT-ND3, AOAH, PDE6B, KIF26B, AIFM1, CYBC1, PAQR5, CCDC89, TMEM63A, PIK3C2B, RPS19, L3MBTL4, KRTAP13-2, NMUR1,
ZBTB35, HTR3B, RNASEH2B, UEVLD, HOXC4, PCDHA12, SZRD1, C16orf95, SERPINB1

Low expression (607):
CARD6, RPL3L, BBS1, FANCD2OS, TLCD2, PTPRN2, CASP2, CCND1, ALPK3, SSR4, RFC5, PMEPA1, RAVER1, LDHA, ZNF790, NADK, ARSJ, RHBDL1, PXYLP1, FER, CXorf66, AVL9, FOXP4, ARPC3, SLC44A5,
KCNMB4, CEP95, TNFSF4, ADAM10, PDYN, ANKRD39, TMEM200A, CBLL1, SERPINB7, TPM3, CCDC97, MCFD2, ADGB, PLEKHM3, CDC42EP4, PTEN, GNAI2, TLN1, FBXW4, SDK2, ACTN1, RNASE10, NPAS2, STX11, CPNE8,
LRRN2, SRSF2, TMEM109, LOC100506944, COPZ2, GLDC, KCNA4, CLEC18B, DAO, TSPAN31, COPZ1, SERP2, IGSF8, BUB3, RD3, NPEPL1, MBD6, OSBP, TDP1, PRPF18, AMT, ALG10, MMP16, SLC2A13, DNASE1,
GPA33, MTCH1, TMEM212, MED16, ELAPOR2, CLINT1, OPN4, TSPAN11, P2RX2, EVX1, MEA1, GAPT, MORC2, NAGS, TBX3, FEM1B, PHYH, ZDHHC22, SAMD12, AK4, STEAP3, STX5, SYNGAP1, NDUFB10, RCOR2,
STOML3, POU5F1, TRUB1, ABHD14A, HSPA2, FLRT1, SLC35F1, FAM181B, RRAS2, FERRY3, AGO1, SYNPO, CELF4, TMEM74, CSNK2A2, PKD1L2, RGL3, RGS8, CCDC175, CPSF6, CCDC90B, C2orf81, PCDHGA6, PCLAF, COL9A3,
SFXN3, SARAF, SRD5A2, ESF1, PTK2B, NFKBIL1, RREB1, NOBOX, ZW10, OR10Q1, TBC1D8, ZER1, IL20RA, NIN, TMTC3, EBI3, TAF1, RAB20, KLK7, CRYM, SLC39A6, TOLLIP, BMP8A, SPEF1, EXOC3,
PITPNM3, BAIAP2L2, BATF2, TFAP2C, EFCC1, AK7, NAGK, CGREF1, C1orf50, PKN2, DUSP2, NT5DC3, LYG2, BPIFB2, OTOP1, CHAC1, TRMT1, TRIM24, EEF1B2, NOL4L, PDZRN4, SCN3B, MED10, TMEM132D, LTBR,
GRIA1, FBXL7, GORASP2, ESR2, VRTN, CRMP1, RNF151, DRC1, RMDN3, ZNF780B, ADARB2, TBXT, C11orf91, ZSCAN22, LIMD1, MYO3B, NBEA, SOX12, SH3BGRL, MAP3K2, ASCL1, MEX3D, KLF6, SYN2, USP28,
HSPA12B, NAGLU, NEURL4, CBY1, MINDY1, FTMT, GZMA, ITM2C, FAM117B, TMEM229A, GUCY1B1, HCAR1, SCN2B, ESYT2, BTBD7, NEUROG2, RAB3GAP2, LARS2, EDC4, SLC1A5, CRYBG1, CD2AP, PNKP, MON1B, FBXL16,
CASR, TNR, IRX1, GSTM1, KLHDC8B, RC3H1, FKBP5, USF3, TGS1, CACNA1D, PRPH2, EHHADH, MTA1, AMIGO2, CCDC180, SUSD4, FAM76A, RNF10, TMEM64, DDX19A, SESTD1, SNAP29, TMEM179B, FRMPD4, EME1,
CXADR, PGRMC2, LGALSL, CIMIP2B, C14orf119, MESP2, RPL30, ARK2C, STX12, CCER1, ZNF25, ZFP36L2, NPRL3, CFAP251, PPP1R2, GLRA2, PHF2, CAMKK2, TMED9, C2CD4A, KHSRP, KDM6B, KRT17, SCAI, RIPPLY2,
C1orf146, ZDHHC7, IGF1, FADS2, MSI1, DAND5, IGSF21, FILIP1, OR6N1, ERCC1, ZNF462, SRSF9, TIPE1, CDH11, DYRK2, LRR1, IFT122, PHF13, ZNF513, PPIC, ENGASE, BUD13, HDDC3, PDGFC, OR4N5,
TMEM138, MPV17, CNPY3, GEMIN6, DRD1, ZNF180, STK32B, SMPD1, ZBED3, DCTN4, STK26, SLC9A2, GPRC6A, WSB2, HIPK1, DPF1, MAN1A2, NELL2, POSTN, CCDC71L, SPINT2, PASK, SHISA9, ADGRA1, MARCHF10,
CEP89, OSGIN2, BRIP1, COL25A1, DNAL4, INS, RAB1A, TSPOAP1, ANKS3, SPCS2, PSME3IP1, PLPP2, NFE2L1, KAT8, BEX4, NR2C2, RPAP3, SEMA6C, SNX10, CERT1, ALPK1, CEBPE, KLRB1, LIG3, HFM1,
AGR2, MED17, ZNF319, C10orf90, KPNA7, C11orf97, MN1, RBM15, RRP15, TSPYL1, DZIP1L, CABCOCO1, XRN2, CSF2RA, ZNF3, PLCD3, ADGRB3, SPRED3, KIF23, DRD3, TMEM273, LENG1, KCNA10, TMEM38A, RCN1,
CAND2, HNF4G, ECHDC2, NECTIN3, SDK1, SAP30BP, CLPX, GALNT16, DBT, TAF9B, EPS15, PCP2, CEND1, LUC7L3, CAMK1, VWA3A, GTF2E1, SLC66A2, INHBA, SYT9, HAUS2, MINAR2, PPP1R14C, PEX2, CDCA4,
SLIT3, CLDN22, SLC13A4, PXMP4, NOS3, FXR2, TIAL1, PDCD1, NME6, TESK1, TMEM201, TOX4, CAMSAP2, RWDD3, NET1, NPR3, MIB1, RAPGEFL1, CCBE1, GATAD2B, CDH9, SH3BGRL3, ZC2HC1B, NPAS1, KRT4,
DRC11, H3C8, SERGEF, RHBDD1, PLCZ1, SPN, MYBPC3, LRRC8D, POU2F3, SPATA7, LOC101929327, AFM, CCDC158, RIPK3, E2F7, KRABD3, MYO1B, SUN3, ETFDH, IRX6, RUSF1, OTOG, MBOAT7, SIL1, PDE8A,
OVCA2, SMAP2, PRDM5, PJA2, WNT16, GPR153, PEA15, CBFA2T3, MAP9, SPTSSA, KCNQ5, PTPRU, LOC728763, MARCHF4, HNRNPC, GNL3L, GPR179, MAGEB18, UHRF2, LCN6, AMBP, COL8A1, THEMIS, PODNL1, UBA2,
HELZ, C8orf76, SPIC, CFAP91, RNASE2, LCA5, TAS2R16, CCL13, PARP10, TFAP2D, KATNA1, FRY, NLGN2, TET2, AJUBA, FCGR2B, FAM124B, LMOD3, CCPG1, ENC1, PGK2, BNIP5, OR4K1, SULF2, MYO3A,
DEFB116, SENP2, ZDHHC6, FAM135A, REV3L, RNF215, PBXIP1, STRA13, ANKRD6, MVP, ENKUR, ABCB4, ZNF648, FOSB, SCN2A, THNSL2, HMCES, PCCA, WIPI2, ZSCAN26, TCFL5, SH3RF1, CPSF7, USP50, DNAI3,
CDK5RAP1, CPNE7, RBM7, HOXD13, MDFI, RRAS, DNAL1, TMEM50A, SPEN, SGSM2, CTTNBP2NL, NNAT, CACNB3, VLDLR, KCTD19, PRRC1, TP53I13, PI4KA, PHYKPL, OPN3, NLN, SLC16A2, TMEM151A, POLDIP3, CHSY1,
OR11H6, ZFP36L1, MFGE8, RMDN1, QPRT, HDGFL2, OSGEP, SEC31B, FAM91A1, CELSR1, ABL2, TXN2, CDIPT, KPNB1, CLPS, JPH4, IPO5, RIT1, PIK3C2G, GRN, ADAMDEC1, NME2, KIAA0753, MFAP3, DAPP1,
AUTS2, FANCB, ZFAND3, IP6K1, RPRM, CTRC, STOM, BCL11A, ATAD5, MORN1, GARIN5B, DCC, FOXK2, GLB1, STAU2, GXYLT2, PCDHB1, GSAP, ROS1, DBN1, TMEM253, QTGAL, CGA, ITCH, GPX1,
MARCO, SPECC1, SRSF3, BPTF, MAP2K1, RPL27A, NFATC2IP

Set: superficial stratum of r4Tr
